SMAD3
Homo sapiens, Harmonizome dataset JASPAR Predicted Human Transcription Factor Targets 2025

SMAD family member 3. The protein encoded by this gene belongs to the SMAD, a family of proteins similar to the gene products of the Drosophila gene 'mothers against decapentaplegic' (Mad) and the C. elegans gene Sma. SMAD proteins are signal transducers and transcriptional modulators that mediate multiple signaling pathways. This protein functions as a transcriptional modulator activated by transforming growth factor-beta and is thought to play a role in the regulation of carcinogenesis. [provided by RefSeq, Apr 2009] (NCBI Entrez Gene Database, 4088)

Link: https://ncbi.nlm.nih.gov/gene/4088
Set type: transcription factor
Association: target gene-transcription factor associations predicted using known transcription factor binding site motifs
Measurement: association by computational motif search

Genes (929):
CSF2RA, H4C15, CDC42EP5, PTPRH, ZKSCAN3, H3C7, H2BC4, RNF141, SPSB4, UNC13A, OR1S1, FAM25G, SPEF1, TRIM6-TRIM34, SLPI, OR8B2, FABP4, ARMCX5-GPRASP2, SLC39A13-AS1, PMF1-BGLAP, PRR20E, KLK4, OR8I2, WDR3, AKR1C4,
WDR83, MAN2B1, XRCC4, NXPE2, NCOA7, ALPP, RBMY1D, PPIL2, DDTL, PTCHD4, NUDT13, SLC6A4, ROBO2, LCE2B, SLC30A8, OR8B3, SLFN13, ALDH16A1, ENOX2, PRSS3, PRR23D2, KCTD18, MMP1, DDB2, MOCS2,
ZNF726, ACSM3, PTPRE, KLHL29, ATG4D, GPX5, PLPPR2, WNT5A, WFDC5, KIAA0586, KBTBD2, INSYN2B, SMC6, NHLRC1, H2AC11, COL17A1, SCAND3, GPR15LG, AFDN, RAP1GAP, PARD3, JARID2, IL34, LRRC71, UGT2B17,
AP2B1, ST20-MTHFS, LY75-CD302, KRTAP13-2, CPB1, RABGGTB, EIF2AK3, SH3BGRL, SLC25A21, CTAGE8, CTAGE6, CTAGE9, RABL2A, NCBP2L, SREK1, DDX18, CMSS1, OR51A7, B3GALT4, MSS51, SLAIN2, AMY2B, OR6K3, DHX34, ZFP92,
SIRPA, LSM3, XPC, MRPS34, MYO1F, SBF1, COMT, TXNRD2, HSPA5, TCP11L2, GSTA1, GDAP2, VASH1, OR8J2, RNASE7, TMEM51, OCM2, PPP1R37, GCNT2, SNAPC2, ZNF610, SYT16, HSD17B4, PRAMEF26, RPS27A,
BOLA2B, OR51V1, LCE2D, TELO2, ZNF224, ELAPOR1, FABP9, STN1, SAA2, DCK, TMEM45B, MED20, BYSL, USP17L3, NODAL, ADGRG7, HOMER2, FSHB, KIRREL1, MIPEP, PMPCB, PDE4C, ICE1, ALG9, SLC38A3,
BUB1B-PAK6, IARS1, LY6G5B, CEP85, UNC13B, PHF11, CFHR1, TAS2R46, DNTT, SHISAL2B, TAS2R30, S100A1, PDPK1, TAC4, CPB2, APELA, HTN1, HTN3, MSANTD3-TMEFF1, ERLN, ACSL5, LGMN, OSBPL6, HSPE1, KCNN4,
TMEM139, PGK2, HS6ST2, RTN4R, TXLNA, DMAP1, AKR1B10, SLC25A28, P2RY8, ZNF215, HADH, SKA1, FMO4, LCE2A, PCDHB16, GTF2IRD2B, GSTT4, OR2T4, VNN1, PSKH2, ZNF121, CDK5RAP2, TRAF1, OR1L8, CWC22,
LINC02560, TTLL3, PIAS4, DYNC2LI1, OR14A2, PCDHGA5, POLK, PRDM9, WDR13, EHF, OR2F2, MYCBP2, SPDYE8, ZNF486, SLC25A45, ACOD1, PIGU, SPDYE21, SPDYE5, ICAM4, S100A7A, FGA, PACRGL, NFE2, PHC3,
CRNKL1, PPARG, ZKSCAN7, NRIP3, TMEM143, SYNGR4, SCGB1A1, RRS1, TPD52L1, CD36, OASL, EPCIP, STEAP1B, TOX2, C1GALT1C1, EML2, CELSR2, SPADH, ENPP6, ACTG1, SLC25A31, KBTBD6, CLDN17, GCC2, VAMP1,
PTPRC, SINHCAF, ERI1, WNT2B, KHNYN, TOR1AIP2, POLR1H, ENC1, RNF20, PGAP4, INPP4B, CHRM5, CTF1, RAB18, PMS1, ELANE, DNAH6, HOXC5, NABP2, ARHGAP15, OR2AK2, BBS2, MYF5, CA6, ATP6V1H,
RDH11, MINDY3, BARX2, GATB, TEX101, SLC22A1, STK39, STAP1, GPR50, TSLIG3C, CLEC1B, PCDHB4, ST3GAL5, CDKN3, ZNF649, FIS1, HOOK2, HSD3B2, OR4F16, OR4F21, OR4F29, TAS2R20, PIWIL1, GPD2, OR5D14,
ITCH, AZU1, TUT1, SMIM36, H2AC4, ASZ1, OR6Y1, IL6, GID8, PANK4, OR5AS1, DRGX, SOSTDC1, PARG, PDGFD, AZIN2, TRIM64B, SUPT5H, RPS16, CHMP7, TOX4, SBK1, POLR2K, LRRN1, TMEM184B,
UTP23, EIF3F, GNAI1, TAAR6, FAM117B, ABLIM3, OR10A4, CHEK2, H3-7, H3C13, NPIPB4, NPIPB3, LEAP2, LTA4H, RAB11A, QPCT, RNF7, IP6K2, HSH2D, LRRC8E, NEUROD2, NRBF2, CIMIP4, C1D, PPEF2,
SH3BP2, XRN1, TIMM9, CDKN2A, GRHL3, TINAGL1, YIPF4, TNFRSF12A, TRIM64, DAOA, WDR7, TTC24, NT5C1A, ZNF528, SMIM10L3, FAM220A, BMAL1, ZNF793, SLAMF8, CRACDL, SSBP4, NFIB, IL32, NHLH1, PDXDC1,
UGT1A6, MGRN1, PRDM7, ZNF80, JAK3, RBMY1J, RBMY1B, LMTK2, SPATS1, ZNF622, AFMID, CSRNP1, UBA5, TNK1, IL18, MT3, STRA8, GPR62, PICALM, IPO11, NCR1, SLC10A7, SPMIP4, SYCP2L, BCAN,
HEATR5A, ING4, F2R, DNAJC28, SLC39A1, S100A11, ITPKB, PSMD2, RMND5B, P2RY6, DPPA2, SLC4A1AP, SUPT7L, PNKD, TP53I13, ZRANB2, BRWD3, ZMYM5, DBI, AP2S1, APH1B, PMS2, FADS2, TMEM258, FEN1,
OR8J1, ASTL, SPAG8, CLPX, LARS2, SMC5, PALB2, DCTN5, ZNF92, EPS8L1, FNDC9, HBG1, KLHL15, DDI2, RLF, TMEM156, ISLR2, SLC22A17, LIMK1, PDK3, GNB1L, RTL10, STON1-GTF2A1L, NUTM1, NOP10,
POMZP3, AKIP1, DENND2B, TBX22, GAS2, CDK2, TBL1XR1, MYH10, HOXA10-HOXA9, HOXA10, LCE2C, ZNF705D, ASB12, RPP14, HTD2, SHLD2, TRPM6, ZNF284, ARHGEF3, ALOX5AP, OR2B6, EBPL, SP9, ZNF555, MINDY4,
NOC3L, CTDSPL2, ZBTB38, AADAT, TSPY10, SUPT20HL2, GCM1, COLEC11, SMIM23, GPR119, SCGB1D2, CCDC169-SOHLH2, NCALD, RBM44, INTS8, TYROBP, CD28, SACK1E, POGK, MZF1, CCDC91, CELA3A, DAAM1, GLYAT, RABL2B,
PDE8B, UGT2A2, TMSB4Y, FAM13A, TIGD2, BTC, RITA1, NOX5, USP11, CD177, RTN4, CREB1, RARB, SRSF9, RNASEH2A, HLA-DRB3, SIGLEC12, USP17L8, USP17L2, TMEM35B, CHST12, MICU1, CD1E, POLR2H, MC2R,
NPHP1, PARP8, ASCL5, PTPN1, RFC3, RAI1, RNF138, IFNA6, ZKSCAN4, DYNC1I1, OR5W2, YEATS4, NLRP9, SLC16A3, PTF1A, ZACN, GJB4, NXF1, DRC2, RPIA, TTC14, EME2, RNF123, CCHCR1, TCF19,
SPOCK2, CBY3, GMEB1, TNNT2, SNRPG, PAN3, ANKRD44, PROC, KRT83, RGS4, ALPG, PKD2L2, TPSB2, GLI2, IL6R, LATS2, SLC25A3, FSCN3, PPP2R5D, MPP2, CA12, CKAP4, GUCA1ANB-GUCA1A, TRIM55, ERP27,
GLRX2, ABCG1, CFHR2, HDAC6, ZFP91, LPXN, ERGIC3, IFT172, DPP7, CUL1, SLC13A4, HABP2, ATG2A, MAP2K5, H2AC19, DENND2C, PCDHA5, OR2B2, STMND1, CCDC77, KDM5A, OCRL, SCN7A, SLA2, VPS39,
HIVEP2, P2RX7, HNRNPCL1, LILRA2, IQCF6, S100A7, SARM1, GDNF, SYNDIG1, OCM, ZCCHC13, RERGL, EIF5AL1, ITGA3, FAM149B1, NPB, CHRD, HLA-F, HNRNPA0, LIPG, SERPINB5, RFNG, KRTAP11-1, RGS14, TXK,
HOOK3, VTCN1, B3GALT5, SSRP1, TNFRSF1A, C1QTNF7, DUT, COL1A2, STS, UGGT2, ZNF729, YIPF3, RBM47, PRAMEF13, FCRL3, PRAMEF14, TAS2R31, EIF2D, ZNF575, CASP5, BTBD9, ATF3, COX8C, AMN, AREG,
PSPC1, ARR3, DCD, CT45A8, DNAJC11, OR5B2, ZNF177, ARHGEF7, INSC, LIMD1, CCDC60, HLA-DMB, H2AZ2, PLXNA1, MRPL24, KIAA2012, C1QTNF1, TSGA13, HSPE1-MOB4, NMRAL1, PPP1R15B, NPEPL1, PGM2L1, STATH, ZMAT5,
OPN1MW3, SPATA46, RFPL4A, THRA, LFNG, LAMB4, TBC1D31, ACKR1, WNT4, AMOTL1, MPZ, TBC1D25, NSA2, GFM2, ST6GALNAC1, PARS2, ZNF563, ANGPT1, HIGD1B, USP18, OR9I1, MTMR9, SCFD1, SLC46A1, MYO1A,
ZNF395, MAMSTR, ACSS2, OR7A17, SLAMF1, OR52M1, DDX11, PDILT, ACHE, GPX4, LYVE1, RETREG2, CCN5, MUC5AC, DLC1, OR12D3, SLC25A5, NFRKB, ANKRD42-DT, SLFN12L, TAS2R39, RPP40, TRIM39, UGT2B15, SLC1A3,
FUT9, SERPINB13, UGT2B10, CDC42SE2, IL27, MSN, MOGAT2, CNTNAP4, SPMAP2L, INTS2, BRIX1, FASN, FRY, CAP1, GNRH1, CFAP68, GLMN, H2AP, BRK1, PAX3, DBR1, ZFPL1, CDCA5, DNPH1, TARS2,
CIB3, COX7A2, GKAP1, ZNF586, TBX19, SMIM19, PHOX2A, LALBA, SENP5, IGFL2, ZNF212, KLK2, COL6A5, FAHD2A, CFAP276, STIP1, NDUFS2, ZNF195, GALNT5, DRAP1, NCAPD2, LTB, CDK12, SPAG17, OR51T1,
AQP8, RAMAC, CYP27B1, RPS21-DT, SMIM9, ADAM15, SPIC, RPL30, ZBTB43, CARHSP1, PSMD8, PGM2, MROH9, JCHAIN, CCL5, DGKG, MIGA1, SLCO1B1, HEPACAM2, ZNF577, ANXA13, MBD3L3, PRR32, PPDPFL, TACC1,
BPIFC, GJD3, CENPI, HSD11B1, CYB5B, RDH5, MAGEH1, MYCN, UBXN8, MED12, HEYL, NREP, SAMD10, KLHL40, RND3, CIMIP7, ZNF69, MLLT10, KCTD11, SFXN5, HGH1, KLF14, ANGPTL5, MREG, CCNH,
TNFAIP6, GRIP2, SERPINB11, CDC42, SAXO4, NDFIP2, KCNK7, IL11RA, SERPINB10, XAGE2, KBTBD13, RASL12, FOXN2, TP53INP2, TMEM254, SLC29A1, SPDYE16, TMEM147, CIP2A, CGNL1, LNCOG, SPDYE14, GABRP, DNPEP, AARSD1,
NAT9, SLC38A12, SYT8, PALS1, TEX29, PDXP, RHBDD2, ALG10B, NT5C1B-RDH14, TRHR, S100A13, DNAJC18, HAO2, BET1, ZNF286A, OR6C1, GMCL1, TMC3, CFAP20DC, SOAT1, ZDHHC1, CALML3, TFAP2C, DROSHA, MRPL40,
RHOXF2, SMAD6, LOC124905743, OR52N5, ALDH1L2, WASHC4, KLHL4, PRRC2A, GOLGA7, LUC7L3, R3HDML, HYAL2, LYPD6B, GRAP, RGSL1, IL18RAP, LRCOL1, CASP14, PNLIPRP2, GPRC5A, TBC1D3I, TOB1, VTI1B, PIGX, NRROS,
STAU2, STAT5A, SPEGNB, GLMP, CFDP1, PPBP, MCMDC2, APOD, FBLN5, RFX4, CAV1, KCP, MYEF2, SLC12A1, GATA1, LYSMD1, H2AC1, H2BC1, EBAG9, CD46, CARD14, ACADM, CIMAP1B, STXBP5, FAM204A,
LEFTY2, TG, MYBL2, PLCG2
